Organism: Homo sapiens
Source: Enrichr library HuBMAP ASCTplusB augmented 2022
Set type: marker genes of a cell type
Resource: https://hubmapconsortium.github.io/ccf-asct-reporter/

Genes (104):
- CXADR (CXADR cell adhesion molecule)
- NES (nestin)
- KIAA1549 (KIAA1549)
- RPSAP75 (ribosomal protein SA pseudogene 75)
- ARHGAP19 (Rho GTPase activating protein 19)
- KRT12 (keratin 12)
- MOB3B (MOB kinase activator 3B)
- TNNI2 (troponin I2, fast skeletal type)
- ZNF618 (zinc finger protein 618)
- PDE9A (phosphodiesterase 9A)
- GJC1 (gap junction protein gamma 1)
- RNF43 (ring finger protein 43)
- TGIF2 (TGFB induced factor homeobox 2)
- SUV39H2 (SUV39H2 histone lysine methyltransferase)
- APBA2 (amyloid beta precursor protein binding family A member 2)
- TEAD2 (TEA domain transcription factor 2)
- RAPGEF2 (Rap guanine nucleotide exchange factor 2)
- TSPAN11 (tetraspanin 11)
- CDK18 (cyclin dependent kinase 18)
- CASD1 (CAS1 domain sialic acid O acetyltransferase 1)
- BEND3 (BEN domain containing 3)
- FBXO5 (F-box protein 5)
- NEDD4L (NEDD4 like E3 ubiquitin protein ligase)
- MTBP (MDM2 binding protein)
- ZNF93 (zinc finger protein 93)
- FABP9 (fatty acid binding protein 9)
- GSTCD (glutathione S-transferase C-terminal domain containing)
- PHF6 (PHD finger protein 6)
- MARVELD2 (MARVEL domain containing 2)
- KRT27 (keratin 27)
- CCNJ (cyclin J)
- NUP205 (nucleoporin 205)
- IGSF3 (immunoglobulin superfamily member 3)
- PM20D2 (peptidase M20 domain containing 2)
- MARCKSL1 (MARCKS like 1)
- LIN9 (lin-9 DREAM MuvB core complex component)
- BRCA1 (BRCA1 DNA repair associated)
- ZNF678 (zinc finger protein 678)
- POLE2 (DNA polymerase epsilon 2, accessory subunit)
- RNF157 (ring finger protein 157)
- STXBP2 (syntaxin binding protein 2)
- DSG2 (desmoglein 2)
- DNA2 (DNA replication helicase/nuclease 2)
- KRT3 (keratin 3)
- ZBTB39 (zinc finger and BTB domain containing 39)
- ESRP1 (epithelial splicing regulatory protein 1)
- ADAM19 (ADAM metallopeptidase domain 19)
- FIRRM (FIGNL1 interacting regulator of recombination and mitosis)
- SLC37A1 (solute carrier family 37 member 1)
- STARD8 (StAR related lipid transfer domain containing 8)
- MAP3K9 (mitogen-activated protein kinase kinase kinase 9)
- PLEKHG3 (pleckstrin homology and RhoGEF domain containing G3)
- HOOK1 (hook microtubule tethering protein 1)
- CTSH (cathepsin H)
- KRT222 (keratin 222)
- TMTC4 (transmembrane O-mannosyltransferase targeting cadherins 4)
- PREX1 (phosphatidylinositol-3,4,5-trisphosphate dependent Rac exchange factor 1)
- SLC39A10 (solute carrier family 39 member 10)
- RAD54B (RAD54 homolog B)
- NUP155 (nucleoporin 155)
- ZC3H12C (zinc finger CCCH-type containing 12C)
- F11R (F11 receptor)
- CDS1 (CDP-diacylglycerol synthase 1)
- PLEKHH1 (pleckstrin homology, MyTH4 and FERM domain containing H1)
- SPINK7 (serine peptidase inhibitor Kazal type 7)
- GCNT2 (glucosaminyl (N-acetyl) transferase 2 (I blood group))
- SINHCAF (SIN3-HDAC complex associated factor)
- CAPNS2 (calpain small subunit 2)
- FANCD2 (FA complementation group D2)
- MSH2 (mutS homolog 2)
- MB (myoglobin)
- RFC3 (replication factor C subunit 3)
- ARAP2 (ArfGAP with RhoGAP domain, ankyrin repeat and PH domain 2)
- NUP107 (nucleoporin 107)
- EFNA1 (ephrin A1)
- CDH1 (cadherin 1)
- TDP1 (tyrosyl-DNA phosphodiesterase 1)
- RBM12 (RNA binding motif protein 12)
- GPRC5C (G protein-coupled receptor class C group 5 member C)
- PASK (PAS domain containing serine/threonine kinase)
- DBF4 (DBF4-CDC7 kinase regulatory subunit)
- OIP5 (Opa interacting protein 5)
- ZBTB10 (zinc finger and BTB domain containing 10)
- DEPDC1B (DEP domain containing 1B)
- TUBB2B (tubulin beta 2B class IIb)
- SCGB2A1 (secretoglobin family 2A member 1)
- POLA1 (DNA polymerase alpha 1, catalytic subunit)
- SEMA4D (semaphorin 4D)
- PTK2 (protein tyrosine kinase 2)
- SLN (sarcolipin)
- OCLN (occludin)
- NDRG2 (NDRG family member 2)
- ZNF697 (zinc finger protein 697)
- RFX3 (regulatory factor X3)
- VANGL2 (VANGL planar cell polarity protein 2)
- SLC37A4 (solute carrier family 37 member 4)
- RNF138 (ring finger protein 138)
- RAB11FIP4 (RAB11 family interacting protein 4)
- KRT31 (keratin 31)
- SMARCC1 (SWI/SNF related BAF chromatin remodeling complex subunit C1)
- ADNP2 (ADNP homeobox 2)
- NR6A1 (nuclear receptor subfamily 6 group A member 1)
- IFNLR1 (interferon lambda receptor 1)
- SHROOM4 (shroom family member 4)

Set: Corneal Epithelial cell - Eye
